# outer membrane

Organism: Schizosaccharomyces pombe
Source: Gene Ontology annotations
Aspect: cellular component
Evidence codes: IEA electronic annotation

The external membrane of Gram-negative bacteria or certain organelles such as mitochondria and chloroplasts; freely permeable to most ions and metabolites.

Genes annotated directly (1):
- sam50 (sorting and assembly machinery complex subunit Sam50): located in, IEA

Further genes annotated to more specific terms (66):
aif1, alo1, atg43, ayr1, cab5, cbr1, ccr1, cdc48, cho1, cyc2, cys12, dml1, dnm1, emr1, fis1, fun14, fzo1, gem1, gut2, hxk1, hxk2, mdm10, mdm12, mdm34, mdv1,
mgl1, mim1, mim2, mmb1, mmm1, mrz1, mtx1, mtx2, nca2, npl4, num1, opa3, pfk1, pgc1, pis1, por1, pth2, puf3, sen2, sen34, sen54, SPOM_SPAC12B10.01C, SPOM_SPAC4F10.17, SPOM_SPBC11C11.06C, SPOM_SPBC32F12.07C,
tcd1, tht1, tom20, tom22, tom40, tom5, tom7, tom70, tsp0, ubp11, ugo1, vms1, vps1301, vps1302, xdj1, yta4

Identifier: GO:0019867
Parent terms: is a membrane
Child terms with annotated genes: organelle outer membrane (67)
